microRNA set: chr18 65248861 65248921
Species: Mus musculus
Database: miEAA, miRBase Cluster precursor

microRNAs (2):
- mmu-mir-122b
- mmu-mir-122
